Organism: Homo sapiens
Source: Harmonizome dataset GO Cellular Component Annotations 2015
Set type: cellular component

Genes (78):
AHCTF1, BIRC5, BOD1, BOD1L2, BUB1, BUB1B, BUB3, CENPA, CENPC, CENPE, CENPH, CENPK, CENPM, CENPN, CENPO, CENPT, CENPU, CENPV, CENPW, CFDP1, CHAMP1, CLASP1, CLASP2, CSNK1A1, DCTN3,
DCTN5, DCTN6, DYNC1I1, DYNC1LI1, DYNLT3, ERCC6L, HJURP, INCENP, ITGB3BP, KANSL1, KIF2B, KIF2C, KNL1, KNSTRN, KNTC1, MAD1L1, MAD2L1, NDC80, NDE1, NDEL1, NEK2, NUDCD2, NUF2, NUP107, NUP133,
NUP37, NUP43, NUP85, PHF2, PHF6, PINX1, PPP1CC, RANGAP1, REC8, SEH1L, SEPTIN2, SEPTIN6, SEPTIN7, SGO1, SGO2, SMC1A, SPAG5, SPC24, SPC25, SPOUT1, SS18L1, STRA13, TEX14, TP53BP1, ZNF207,
ZW10, ZWILCH, ZWINT

Set: condensed chromosome kinetochore
A multisubunit complex that is located at the centromeric region of a condensed chromosome and provides an attachment point for the spindle microtubules. (Gene Ontology, GO_0000777)
Link: http://amigo.geneontology.org/amigo/term/GO:0000777
